GO term: phosphatidylethanolamine biosynthetic process
Species: Caenorhabditis elegans
Database: Gene Ontology annotations
Description: The chemical reactions and pathways resulting in the formation of phosphatidylethanolamine, any of a class of glycerophospholipids in which a phosphatidyl group is esterified to the hydroxyl group of ethanolamine.
Identifier: GO:0006646
Synonyms: phosphatidylethanolamine anabolism; phosphatidylethanolamine biosynthesis; phosphatidylethanolamine formation; phosphatidylethanolamine synthesis
Parent terms: is a phosphatidylethanolamine metabolic process; is a glycerophospholipid biosynthetic process
Aspect: biological process
Evidence codes: IBA biological aspect of ancestor; IEA electronic annotation; IMP mutant phenotype

Genes annotated directly (5):
- cka-2 (Choline kinase A2): involved in, IBA; IEA
- mboa-6 (Lysophospholipid acyltransferase 5): involved in, IMP PMID:18782225
- pcyt-2.1 (IstB_IS21 domain-containing protein;ethanolamine-phosphate cytidylyltransferase;uncharacterized protein): involved in, IEA; IBA
- pcyt-2.2 (ethanolamine-phosphate cytidylyltransferase): involved in, IEA; IBA
- psd-1 (Phosphatidylserine decarboxylase beta chain): involved in, IBA; IEA

Genes annotated directly: involved in, IBA (9):
cept-1, cept-2, cka-1, ckb-1, ckb-2, ckb-3, ckb-4, ckc-1, ept-1
